# abnormal thoracic cage morphology

Organism: Mus musculus
Source: Mouse Genome Informatics, Mammalian Phenotype annotations of single-gene genotypes
Further genes annotated only to more specific terms: 456

any structural anomaly of the bony and cartilaginous structure enclosing the thoracic cavity, consisting of the thoracic vertebrae, ribs, costal cartilages, and sternum

Genes whose perturbation gives this phenotype (38):
- Glce (glucuronyl C5-epimerase): Glce<tm1Jpli>/Glce<tm1Jpli> PMID:12788935
- Gja1 (gap junction protein, alpha 1): Gja1<tm1Kdr>/Gja1<tm1Kdr> PMID:11076975
- dup (dumpy-Oda): dup/dup
- Cplane1 (ciliogenesis and planar polarity effector 1): Cplane1<b2b012Clo>/Cplane1<b2b012Clo> PMID:25877302
- Fgfr1 (fibroblast growth factor receptor 1): Fgfr1<tm8.1Sor>/Fgfr1<tm8.1Sor> PMID:26341559
- Rpl10a (ribosomal protein L10A): Rpl10a<em2Mbar>/Rpl10a<em2Mbar> PMID:36123354
- Mks1 (MKS transition zone complex subunit 1): Mks1<krc>/Mks1<krc> PMID:19776033
- Wdr11 (WD repeat domain 11): Wdr11<Gt(Ayu21-KBW205)Imeg>/Wdr11<Gt(Ayu21-KBW205)Imeg> PMID:29263200
- Npr3 (natriuretic peptide receptor 3): Npr3<lgj>/Npr3<lgj> PMID:10468599; Npr3<lgj-2J>/Npr3<lgj-2J> PMID:10468599
- Ppib (peptidylprolyl isomerase B): Ppib<Gt(RST139)Byg>/Ppib<Gt(RST139)Byg> PMID:24968150
- Ifitm5 (interferon induced transmembrane protein 5): Ifitm5<em1Pmof>/Ifitm5<+> PMID:29174564
- Myf5 (myogenic factor 5): Myf5<tm1(Pdgfa)Sor>/Myf5<tm1(Pdgfa)Sor> PMID:11060232; Myf5<tm2(Pdgfa)Sor>/Myf5<tm2(Pdgfa)Sor> PMID:11060232
- Cebpb (CCAAT/enhancer binding protein beta): Cebpb<tm1Kish>/Cebpb<tm1Kish> PMID:24885110
- Hoxb9 (homeobox B9): Hoxb9<tm1Mrc>/Hoxb9<tm1Mrc> PMID:9013929
- Slc13a4 (solute carrier family 13 (sodium/sulfate symporters), member 4): Slc13a4<tm1a(EUCOMM)Wtsi>/Slc13a4<+> PMID:26292834
- Col2a1 (collagen, type II, alpha 1): Col2a1<tm1Dshh>/Col2a1<tm1Dshh> PMID:24475193
- Ap1b1 (adaptor protein complex AP-1, beta 1 subunit): Ap1b1<b2b1660Clo>/Ap1b1<b2b1660Clo>
- Tfap2a (transcription factor AP-2, alpha): Tfap2a<tm1Jae>/Tfap2a<tm1Jae> PMID:8622765
- Uncx (UNC homeobox): Uncx<tm1Akis>/Uncx<tm1Akis> PMID:10804169; Uncx<tm1Pgr>/Uncx<tm1Pgr> PMID:10804168
- Jarid2 (jumonji and AT-rich interaction domain containing 2): Jarid2<Gt(ROSA)1Gel>/Jarid2<Gt(ROSA)1Gel> PMID:10807864
- Mv (malformed vertebrae): Mv/Mv PMID:1180391
- Six1 (sine oculis-related homeobox 1): Six1<tm1Rsd>/Six1<tm1Rsd> PMID:14628042
- Flnb (filamin, beta): Flnb<skm2>/Flnb<skm2> PMID:23979929; Flnb<tm1Vshn>/Flnb<tm1Vshn> PMID:17510210
- Bpnt2 (3'(2'), 5'-bisphosphate nucleotidase 2): Bpnt2<Gt(KST245)Byg>/Bpnt2<Gt(KST245)Byg> PMID:18539921; Bpnt2<Gt(RST634)Byg>/Bpnt2<Gt(RST634)Byg> PMID:18695242; Bpnt2<tm1.2Aros>/Bpnt2<tm1.2Aros> PMID:30865697
- Tent5a (terminal nucleotidyltransferase 5A): Tent5a<m1Mhda>/Tent5a<m1Mhda> PMID:26803617
- Ccn2 (cellular communication network factor 2): Ccn2<tm1Kml>/Ccn2<tm1Kml> PMID:12736220
- Trps1 (transcriptional repressor GATA binding 1): Trps1<tm1Ymur>/Trps1<tm1Ymur> PMID:17997399
- Smad3 (SMAD family member 3): Smad3<tm1Xfw>/Smad3<tm1Xfw> PMID:10082515
- Cilk1 (ciliogenesis associated kinase 1): Cilk1<tm1.1Zfu>/Cilk1<tm1.1Zfu> PMID:29098359
- Fgfr3 (fibroblast growth factor receptor 3): Fgfr3<tm1.1(FGFR3*)Ytc>/Fgfr3<tm1.1(FGFR3*)Ytc> PMID:28230213; Fgfr3<tm1.1(FGFR3*)Ytc>/Fgfr3<+> PMID:28230213
- Psen1 (presenilin 1): Psen1<tm1Shs>/Psen1<tm1Shs> PMID:11262239
- Pitx2 (paired-like homeodomain transcription factor 2): Pitx2<tm1Kki>/Pitx2<tm1Kki> PMID:10572050
- Cpap (centrosome assembly and centriole elongation protein): Cpap<tm1a(EUCOMM)Wtsi>/Cpap<tm1a(EUCOMM)Wtsi> PMID:23166506
- Bmal1 (basic helix-loop-helix ARNT like 1): Bmal1<tm1Bra>/Bmal1<tm1Bra> PMID:15739187
- Lfng (LFNG O-fucosylpeptide 3-beta-N-acetylglucosaminyltransferase): Lfng<tm1Grid>/Lfng<tm1Grid> PMID:9690472
- Megf8 (multiple EGF-like-domains 8): Megf8<tm1.1Ddg>/Megf8<tm1.1Ddg> PMID:24052814; Megf8<Gt(G037A09)Wrst>/Megf8<Gt(G037A09)Wrst> PMID:24052814
- Nabp2 (nucleic acid binding protein 2): Nabp2<tm1.2Kkha>/Nabp2<tm1.2Kkha> PMID:23408915
- Mbtd1 (mbt domain containing 1): Mbtd1<tm1Homy>/Mbtd1<tm1Homy> PMID:21252303

Identifier: MP:0004624
Synonyms: abnormal rib cage morphology; abnormal ribcage morphology; abnormal thoracic basket morphology
Parent terms: is a abnormal axial skeleton morphology
Child terms with annotated genes: abnormal rib morphology (277); abnormal sternum morphology (264); abnormal thoracic vertebrae morphology (117); abnormal rib joint morphology (92); abnormal costal cartilage morphology (7); abnormal thoracic cage shape (27); small thoracic cage (22)
